Organism: Caenorhabditis elegans
Source: Alliance of Genome Resources disease annotations
Evidence codes: IEA electronic annotation

Associated genes (1):
- swsn-6 (Actin-related protein 4): implicated via orthology, IEA based on ACTL6B (Hsa)

Disease: developmental and epileptic encephalopathy 76
A developmental and epileptic encephalopathy characterized by early-onset, usually refractory, seizures, severely delayed global development, hypotonia, peripheral spasticity, and abnormalities on brain imaging that has material basis in homozygous or compound heterozygous mutation in the ACTL6B gene on chromosome 7q22.1.
Identifier: DOID:0112212
Synonyms: ACTL6B-RELATED RECESSIVE EPILEPSY; DECAM; DEE76; developmental delay, epileptic encephalopathy, cerebral atrophy, and abnormal myelination; developmental delay, epileptic endephalopathy, cerebral atrophy, and abnormal myelination; early infantile epileptic encephalopathy 76
Parent terms: is a early infantile epileptic encephalopathy; is a autosomal recessive disease; is a developmental and epileptic encephalopathy
